Organism: Caenorhabditis elegans
Source: Alliance of Genome Resources curated wild-type expression

Genes expressed here (1):
- lin-41 (Protein lin-41): (Nematoda Life Stage, expression assay) PMID:35622497

Further genes annotated to more specific terms (75):
- aat-1 (Large neutral amino acids transporter small subunit 1)
- ceh-88 (Homeobox domain-containing protein)
- add-1 (Adducin-related protein 1;Class II aldolase/adducin N-terminal domain-containing protein)
- unc-17 (Vesicular acetylcholine transporter unc-17)
- rig-5 (Ig-like domain-containing protein)
- ser-1 (G-protein coupled receptors family 1 profile domain-containing protein)
- glr-4 (GLutamate Receptor family (AMPA))
- msi-1 (RNA-binding protein Musashi homolog 1)
- ceh-38 (Homeobox protein ceh-38;One cut domain family member)
- unc-36 (Voltage-dependent calcium channel unc-36)
- ace-4 (Carboxylic ester hydrolase)
- cog-1 (Homeobox domain-containing protein)
- egl-4 (cGMP-dependent protein kinase;cGMP-dependent protein kinase egl-4)
- ceh-41 (Homeobox domain-containing protein)
- nkat-1 (Aminotransferase class I/classII large domain-containing protein)
- grk-2 (G protein-coupled receptor kinase 2)
- dop-6 (G-protein coupled receptors family 1 profile domain-containing protein)
- ceh-21 (Homeobox protein ceh-21)
- wrk-1 (Ig-like domain-containing protein)
- cho-1 (High-affinity choline transporter 1)
- ace-3 (Carboxylic ester hydrolase)
- srr-3 (Gustatory receptor)
- ceh-6 (Homeobox protein ceh-6)
- sax-3 (Protein sax-3)
- zfh-2 (Zinc Finger and Homeobox;Zinc finger homeobox protein 4;Zinc finger protein)
- ceh-30 (Homeobox protein ceh-30)
- mgl-1 (G-protein coupled receptors family 3 profile domain-containing protein;putative metabotropic glutamate receptor mgl-1)
- mpz-1 (PDZ domain-containing protein)
- srv-32 (G-protein coupled receptors family 1 profile domain-containing protein)
- ceh-100 (Homeobox domain-containing protein)
- cam-1 (Tyrosine-protein kinase receptor cam-1)
- ceh-44 (Homeobox protein cut-like ceh-44)
- acc-1 (Acetylcholine-gated chloride channel subunit acc-1;Ligand-gated ion channel 50)
- casy-1 (Calsyntenin C-terminal domain-containing protein;Secreted calsyntenin-1)
- unc-7 (Innexin;Innexin unc-7)
- cank-26 (Cilia- and flagella-associated protein 157)
- vem-1 (Protein vem-1)
- unc-46 (Lysosome-associated membrane glycoprotein 5)
- efn-2 (Ephrin RBD domain-containing protein)
- ceh-82 (Homeobox domain-containing protein)
- nmr-1 (LITAF domain-containing protein)
- gab-1 (Gamma-aminobutyric acid receptor subunit beta)
- ser-2 (G-protein coupled receptors family 1 profile domain-containing protein;Tyramine receptor Ser-2)
- lgc-51 (Ligand-Gated ion Channel)
- glr-1 (Glutamate receptor 1)
- rig-6 (Contactin rig-6)
- magi-1 (Guanylate kinase;Membrane-associated guanylate kinase, WW and PDZ domain-containing protein 2;PDZ domain-containing protein)
- ceh-89 (Homeodomain-only protein)
- goa-1 (Guanine nucleotide-binding protein G(o) subunit alpha)
- tax-6 (Serine/threonine-protein phosphatase 2B catalytic subunit)
- C15C8.4 (Alpha-2-macroglobulin RAP C-terminal domain-containing protein)
- sri-21 (Serpentine Receptor, class I)
- lgc-52 (Ligand-gated ion channel 50)
- glr-5 (GLutamate Receptor family (AMPA))
- ceh-32 (Homeobox protein ceh-32)
- lgc-37 (Ligand-Gated ion Channel)
- nsy-7 (Transcription factor nsy-7)
- zag-1 (Zinc finger E-box-binding homeobox protein zag-1)
- ceh-39 (Homeobox protein ceh-39)
- glr-2 (Glutamate receptor 2)
- src-1 (Tyrosine protein-kinase src-1)
- glc-3 (Ig-like domain-containing protein)
- pxf-1 (Rap guanine nucleotide exchange factor;Rap guanine nucleotide exchange factor 2)
- unc-8 (Degenerin unc-8)
- unc-42 (Homeobox protein unc-42)
- lad-2 (Ig-like domain-containing protein;Neuroglian)
- csk-1 (Serine-threonine/tyrosine-protein kinase catalytic domain-containing protein;Tyrosine-protein kinase csk-1)
- ast-1 (Transcription factor ast-1)
- ceh-74 (Homeobox domain-containing protein)
- ceh-48 (One cut domain family member)
- ceh-58 (Homeobox domain-containing protein)
- rig-1 (neuRonal IGCAM)
- lgc-55 (Ligand-Gated ion Channel)
- acr-5 (Acetylcholine receptor subunit alpha-type acr-5)
- lim-4 (LIM/homeobox protein lim-4)

Structure: RMD
Neuron class of six major motoneurons, which innervate muscles in the head via NMJs in the nerve ring.
Identifier: WBbt:0005400
Parent terms: is a nerve ring neuron; is a head motor neuron
Child terms with annotated genes: RMDVR (62); RMDVL (63); RMDR (60); RMDL (59); RMDDR (58); RMDDL (58)
